# exchanger

Organism: Homo sapiens
Source: Harmonizome dataset GeneRIF Biological Term Annotations
Set type: biological term
Association: gene-biological term associations from literature-supported statements describing functions of genes
Measurement: association by literature curation

Enables the active transport of a solute across a membrane by a mechanism whereby two or more species are transported in opposite directions in a tightly coupled process not directly linked to a form of energy other than chemiosmotic energy. The reaction is: solute A(out) + solute B(in) = solute A(in) + solute B(out). (Gene Ontology, GO_0015297)

Genes (69):
ANXA2, ARRB1, ARRB2, ATP2A2, ATP2B1, ATP6V1E1, ATP6V1E2, BCL2L1, BEST1, CA2, CA4, CASP12, CASP3, CCN2, CCR5, CFTR, CHP1, CLCN4, CLCN5, CXCR4, EDN1, EDNRA, EDNRB, EGFR, ERBB2,
EZR, F2RL2, GYPA, ITGB2, MSN, NHERF1, NHERF2, NPHS1, PDGFRB, PPARG, PTH1R, RDX, RHAG, RHBG, SCN8A, SELL, SLC22A11, SLC22A12, SLC24A2, SLC24A3, SLC26A2, SLC26A3, SLC26A4, SLC26A6, SLC26A7,
SLC26A9, SLC2A1, SLC2A9, SLC41A1, SLC4A1, SLC4A1AP, SLC4A7, SLC8A1, SLC8B1, SLC9A1, SLC9A2, SLC9A3, SLC9A4, SLC9A5, SLC9A6, SLC9A8, SLC9B1, SMN2, TGFB1
